# regulation of meiotic cell cycle process involved in oocyte maturation

Organism: Rattus norvegicus
Source: Gene Ontology annotations
Aspect: biological process
Evidence codes: IEA electronic annotation; ISO sequence orthology

Any process that modulates the frequency, rate or extent of meiotic cell cycle process involved in oocyte maturation.

Genes annotated directly (5):
- Akap5 (A-kinase anchoring protein 5): involved in, ISO
- Ppp2r1a (protein phosphatase 2 scaffold subunit A alpha): acts upstream of or within, ISO
- Prkar1a (protein kinase cAMP-dependent type I regulatory subunit alpha): involved in, ISO
- Prkar2a (protein kinase cAMP-dependent type II regulatory subunit alpha): involved in, ISO
- Ythdf2 (YTH N6-methyladenosine RNA binding protein F2): involved in, IEA; ISO

Further genes annotated to more specific terms (16):
- Cpeb1 (cytoplasmic polyadenylation element binding protein 1)
- Mastl (microtubule associated serine/threonine kinase-like)
- Ccnb1 (cyclin B1)
- Cdk2 (cyclin dependent kinase 2)
- Wee2 (WEE2 oocyte meiosis inhibiting kinase)
- Cdc20 (cell division cycle 20)
- Gpr3 (G protein-coupled receptor 3)
- Spdya (speedy/RINGO cell cycle regulator family member A)
- Aurka (aurora kinase A)
- Ccnb2 (cyclin B2)
- Fzr1 (fizzy and cell division cycle 20 related 1)
- Cdk1 (cyclin-dependent kinase 1)
- Cdk7 (cyclin-dependent kinase 7)
- Prkaca (protein kinase cAMP-activated catalytic subunit alpha)
- Grb14 (growth factor receptor bound protein 14)
- Akap1 (A-kinase anchoring protein 1)

Identifier: GO:1903538
Parent terms: is a regulation of cell cycle process; is a regulation of reproductive process
Regulates: regulates meiotic cell cycle process involved in oocyte maturation
Child terms with annotated genes: negative regulation of meiotic cell cycle process involved in oocyte maturation (7); positive regulation of meiotic cell cycle process involved in oocyte maturation (10)
